Organism: Homo sapiens
Source: Enrichr library Tabula Sapiens
Set type: marker genes of a cell type
Resource: https://tabula-sapiens-portal.ds.czbiohub.org/

Genes (100):
- RPS15 (ribosomal protein S15)
- RPS15A (ribosomal protein S15a)
- RPL30 (ribosomal protein L30)
- RPL13A (ribosomal protein L13a)
- ERO1B (endoplasmic reticulum oxidoreductase 1 beta)
- RPL21 (ribosomal protein L21)
- RPL11 (ribosomal protein L11)
- RPL34 (ribosomal protein L34)
- UBB (ubiquitin B)
- RPL14 (ribosomal protein L14)
- TMSB4X (thymosin beta 4 X-linked)
- RPS7 (ribosomal protein S7)
- RPS28 (ribosomal protein S28)
- RPL9 (ribosomal protein L9)
- MYL6 (myosin light chain 6)
- HSP90AA1 (heat shock protein 90 alpha family class A member 1)
- RPL38 (ribosomal protein L38)
- CHGB (chromogranin B)
- RPS16 (ribosomal protein S16)
- CPE (carboxypeptidase E)
- RPL35A (ribosomal protein L35a)
- CALM1 (calmodulin 1)
- MT-ND1 (mitochondrially encoded NADH dehydrogenase 1)
- RPS14 (ribosomal protein S14)
- RPL23A (ribosomal protein L23a)
- RPS9 (ribosomal protein S9)
- RPL6 (ribosomal protein L6)
- RPL7A (ribosomal protein L7a)
- RPL8 (ribosomal protein L8)
- RPL12 (ribosomal protein L12)
- SERF2 (small EDRK-rich factor 2)
- TTR (transthyretin)
- RPS3 (ribosomal protein S3)
- RACK1 (receptor for activated C kinase 1)
- EIF1 (eukaryotic translation initiation factor 1)
- RPS8 (ribosomal protein S8)
- SCG5 (secretogranin V)
- FTL (ferritin light chain)
- HLA-A (major histocompatibility complex, class I, A)
- RPL5 (ribosomal protein L5)
- RPL29 (ribosomal protein L29)
- RPS21 (ribosomal protein S21)
- RPL18 (ribosomal protein L18)
- RPL3 (ribosomal protein L3)
- CRYBA2 (crystallin beta A2)
- RPLP1 (ribosomal protein lateral stalk subunit P1)
- RPS18 (ribosomal protein S18)
- RPS29 (ribosomal protein S29)
- RPLP2 (ribosomal protein lateral stalk subunit P2)
- RPS11 (ribosomal protein S11)
- PCSK1N (proprotein convertase subtilisin/kexin type 1 inhibitor)
- PCSK2 (proprotein convertase subtilisin/kexin type 2)
- RPL19 (ribosomal protein L19)
- MT-ATP6 (mitochondrially encoded ATP synthase 6)
- SLC30A8 (solute carrier family 30 member 8)
- RPS24 (ribosomal protein S24)
- RPL28 (ribosomal protein L28)
- GNAS (GNAS complex locus)
- MT-CYB (mitochondrially encoded cytochrome b)
- MT-ND2 (mitochondrially encoded NADH dehydrogenase 2)
- RPS27 (ribosomal protein S27)
- GC (GC vitamin D binding protein)
- RPL32 (ribosomal protein L32)
- RPS27A (ribosomal protein S27a)
- CST3 (cystatin C)
- RPL27A (ribosomal protein L27a)
- EEF1A1 (eukaryotic translation elongation factor 1 alpha 1)
- CLU (clusterin)
- RPL37 (ribosomal protein L37)
- CD63 (CD63 molecule)
- RPS4X (ribosomal protein S4 X-linked)
- MT-ND5 (mitochondrially encoded NADH dehydrogenase 5)
- RPL37A (ribosomal protein L37a)
- ALDH1A1 (aldehyde dehydrogenase 1 family member A1)
- RPL15 (ribosomal protein L15)
- RPL41 (ribosomal protein L41)
- RPL18A (ribosomal protein L18a)
- FTH1 (ferritin heavy chain 1)
- RPL10A (ribosomal protein L10a)
- MT-CO2 (mitochondrially encoded cytochrome c oxidase II)
- SSR4 (signal sequence receptor subunit 4)
- MT-ND3 (mitochondrially encoded NADH dehydrogenase 3)
- TPT1 (tumor protein, translationally-controlled 1)
- ATP5F1E (ATP synthase F1 subunit epsilon)
- CHGA (chromogranin A)
- INS (insulin)
- SPINT2 (serine peptidase inhibitor, Kunitz type 2)
- RPS2 (ribosomal protein S2)
- RPS3A (ribosomal protein S3A)
- MT-CO1 (mitochondrially encoded cytochrome c oxidase I)
- RPS13 (ribosomal protein S13)
- RPL36 (ribosomal protein L36)
- GCG (glucagon)
- RPS23 (ribosomal protein S23)
- B2M (beta-2-microglobulin)
- MT-ND4 (mitochondrially encoded NADH dehydrogenase 4)
- SERPINA1 (serpin family A member 1)
- MT-CO3 (mitochondrially encoded cytochrome c oxidase III)
- RPS6 (ribosomal protein S6)
- TM4SF4 (transmembrane 4 L six family member 4)

Gene list: Pancreas-pancreatic Alpha Cell
